bromperidol
Homo sapiens, DrugCentral

Targets (12):
- ADRA1A (adrenoceptor alpha 1A): pKi 7.1; gpcr
- CHRM1 (cholinergic receptor muscarinic 1): pKi 5.119; gpcr
- CHRM2 (cholinergic receptor muscarinic 2): pKi 5.745; gpcr
- CHRM3 (cholinergic receptor muscarinic 3): pKi 5.146; gpcr
- CHRM4 (cholinergic receptor muscarinic 4): pKi 5.77; gpcr
- CHRM5 (cholinergic receptor muscarinic 5): pKi 5.319; gpcr
- DRD1 (dopamine receptor D1): pKi 7; gpcr
- DRD2 (dopamine receptor D2): antagonist; mechanism of action; pKi 8.43; gpcr
- DRD3 (dopamine receptor D3): pKi 7.5; gpcr
- DRD4 (dopamine receptor D4): pKi 7.8; gpcr
- HRH1 (histamine receptor H1): pKi 6.155; gpcr
- SIGMAR1 (sigma receptor chaperone 1): pEC50 9.02; membrane receptor
